microRNA set: KMT2D
Species: Homo sapiens
Database: miEAA, miRTarBase mature

microRNAs (167):
hsa-let-7a-5p, hsa-let-7b-5p, hsa-let-7c-5p, hsa-let-7d-5p, hsa-let-7e-5p, hsa-let-7f-5p, hsa-let-7g-5p, hsa-let-7i-5p, hsa-miR-106b-5p, hsa-miR-1224-3p, hsa-miR-1224-5p, hsa-miR-1227-5p, hsa-miR-1229-3p, hsa-miR-1233-5p, hsa-miR-1252-3p, hsa-miR-125b-5p, hsa-miR-1275, hsa-miR-1294, hsa-miR-1301-3p, hsa-miR-1306-5p, hsa-miR-130b-3p, hsa-miR-134-5p, hsa-miR-149-3p, hsa-miR-15a-5p, hsa-miR-15b-5p,
hsa-miR-16-5p, hsa-miR-186-5p, hsa-miR-18a-3p, hsa-miR-1913, hsa-miR-1915-3p, hsa-miR-195-5p, hsa-miR-196b-5p, hsa-miR-202-3p, hsa-miR-218-5p, hsa-miR-222-3p, hsa-miR-27a-3p, hsa-miR-296-3p, hsa-miR-302a-5p, hsa-miR-30c-1-3p, hsa-miR-30c-5p, hsa-miR-3118, hsa-miR-3126-5p, hsa-miR-3127-3p, hsa-miR-3136-5p, hsa-miR-3147, hsa-miR-3153, hsa-miR-3175, hsa-miR-3189-5p, hsa-miR-320a-3p, hsa-miR-324-3p,
hsa-miR-346, hsa-miR-34a-5p, hsa-miR-34c-5p, hsa-miR-3616-3p, hsa-miR-3646, hsa-miR-3915, hsa-miR-3928-3p, hsa-miR-424-5p, hsa-miR-4260, hsa-miR-4287, hsa-miR-4300, hsa-miR-4436b-3p, hsa-miR-4439, hsa-miR-4446-5p, hsa-miR-4447, hsa-miR-4458, hsa-miR-4466, hsa-miR-4469, hsa-miR-4472, hsa-miR-449a, hsa-miR-449b-5p, hsa-miR-4500, hsa-miR-4510, hsa-miR-4513, hsa-miR-4525,
hsa-miR-4632-5p, hsa-miR-4660, hsa-miR-4665-5p, hsa-miR-4685-3p, hsa-miR-4689, hsa-miR-4706, hsa-miR-4723-5p, hsa-miR-4726-3p, hsa-miR-4728-5p, hsa-miR-4749-5p, hsa-miR-4758-3p, hsa-miR-4796-3p, hsa-miR-486-3p, hsa-miR-494-3p, hsa-miR-497-5p, hsa-miR-5010-5p, hsa-miR-5047, hsa-miR-510-3p, hsa-miR-5197-3p, hsa-miR-520d-5p, hsa-miR-524-5p, hsa-miR-5584-5p, hsa-miR-5591-5p, hsa-miR-5698, hsa-miR-5699-5p,
hsa-miR-597-3p, hsa-miR-6090, hsa-miR-6127, hsa-miR-6129, hsa-miR-6130, hsa-miR-6133, hsa-miR-6134, hsa-miR-615-3p, hsa-miR-625-5p, hsa-miR-646, hsa-miR-6511a-3p, hsa-miR-6511b-3p, hsa-miR-6512-3p, hsa-miR-6516-5p, hsa-miR-6720-5p, hsa-miR-6726-5p, hsa-miR-6729-3p, hsa-miR-6731-5p, hsa-miR-6733-5p, hsa-miR-6735-5p, hsa-miR-6739-5p, hsa-miR-6741-5p, hsa-miR-6748-5p, hsa-miR-675-5p, hsa-miR-6756-3p,
hsa-miR-6759-5p, hsa-miR-6764-5p, hsa-miR-6778-5p, hsa-miR-6784-3p, hsa-miR-6785-5p, hsa-miR-6793-5p, hsa-miR-6825-5p, hsa-miR-6827-5p, hsa-miR-6828-5p, hsa-miR-6832-3p, hsa-miR-6834-5p, hsa-miR-6838-5p, hsa-miR-6840-3p, hsa-miR-6849-3p, hsa-miR-6855-3p, hsa-miR-6857-3p, hsa-miR-6858-5p, hsa-miR-6862-3p, hsa-miR-6867-3p, hsa-miR-6870-5p, hsa-miR-6875-5p, hsa-miR-6879-5p, hsa-miR-6883-5p, hsa-miR-7111-5p, hsa-miR-7113-3p,
hsa-miR-7156-3p, hsa-miR-744-5p, hsa-miR-760, hsa-miR-766-3p, hsa-miR-7843-5p, hsa-miR-7854-3p, hsa-miR-7855-5p, hsa-miR-8085, hsa-miR-877-5p, hsa-miR-9-5p, hsa-miR-920, hsa-miR-92a-1-5p, hsa-miR-92a-2-5p, hsa-miR-92a-3p, hsa-miR-92b-3p, hsa-miR-93-5p, hsa-miR-98-5p
